Organism: Homo sapiens
Source: Enrichr library Reactome 2022
Set type: genes taking part in a curated pathway
Resource: https://reactome.org/download-data

Genes (59):
ST3GAL4, ST6GALNAC4, GALNT12, MUC12, B3GNT4, ST3GAL2, MUC20, MUC15, C1GALT1, B3GNT8, GCNT3, GALNT2, MUC1, GALNT8, MUC5AC, GALNTL6, MUC19, GALNT5, MUC4, GALNT1, GALNT3, MUC6, GALNTL5, C1GALT1C1, MUC2,
MUC17, QTGAL, GALNT9, GALNT11, MUC7, ST6GALNAC2, MUC13, B3GNT9, CHST4, B3GNT7, GALNT6, B3GNT3, ST6GAL1, GALNT18, POC1B-GALNT4, B3GNT2, GALNT10, ST3GAL3, B4GALT6, GCNT1, A4GNT, GCNT7, MUC3B, MUC21, GCNT4,
MUC16, MUCL1, ST3GAL1, ST6GALNAC3, B3GNT5, B4GALT5, B3GNT6, MUC5B, GALNT14

Set: O-linked Glycosylation Of Mucins R-HSA-913709
